# regulation of protein import into nucleus

Organism: Sus scrofa
Source: Gene Ontology annotations
Aspect: biological process
Evidence codes: ISS sequence or structural similarity

Any process that modulates the frequency, rate or extent of movement of proteins from the cytoplasm to the nucleus.

Genes annotated directly (1):
- TGFB1 (transforming growth factor beta 1): involved in, ISS

Further genes annotated to more specific terms (26):
APOD BAG3 CDH1 CHP2 DMAP1 EP300 FAM170A FERMT1 HCLS1 HDAC3 HYAL2 IPO5 JUP LEP MAVS MDFIC NFKBIA PIK3R1 PIK3R2 PTPN22 RAB23 RAN TARDBP TRIM28 UBR5
ZPR1

Identifier: GO:0042306
Synonyms: regulation of protein import into cell nucleus; regulation of protein transport from cytoplasm to nucleus; regulation of protein-nucleus import
Parent terms: is a regulation of intracellular protein transport; is a regulation of nucleocytoplasmic transport; is a regulation of protein localization to nucleus
Regulates: regulates protein import into nucleus
Child terms with annotated genes: positive regulation of protein import into nucleus (22); negative regulation of protein import into nucleus (5)
